Organism: Mus musculus
Source: miEAA, miRWalk GO mature

microRNAs (12):
mmu-miR-124-3p, mmu-miR-133a-3p, mmu-miR-133a-5p, mmu-miR-155-5p, mmu-miR-190a-5p, mmu-miR-200a-3p, mmu-miR-223-3p, mmu-miR-324-3p, mmu-miR-340-5p, mmu-miR-362-5p, mmu-miR-541-5p, mmu-miR-9-5p

microRNA set: GO0043296 apical junction complex
